Organism: Saccharomyces cerevisiae S288C
Source: Saccharomyces Genome Database phenotype annotations

Genes whose perturbation gives this phenotype (1):
- ARE1 (sterol acyltransferase): null, classical genetics, proportion of lanosterol that is esterified is significantly reduced PMID:10672016

Phenotype: chemical compound accumulation: decreased (lanosteryl ester)
Parent terms: is a chemical compound accumulation: decreased
